# EW8-bone

Organism: Homo sapiens
Source: Enrichr library Achilles fitness
Set type: genes whose shRNA knockdown changes the fitness of a cancer cell line more than in other lines
Resource: http://www.broadinstitute.org/achilles

Fitness increased (97):
- AADAT (aminoadipate aminotransferase)
- ACSL6 (acyl-CoA synthetase long chain family member 6)
- ADARB2 (adenosine deaminase RNA specific B2 (inactive))
- ADGRD2 (adhesion G protein-coupled receptor D2)
- ALYREF (Aly/REF export factor)
- AMPD3 (adenosine monophosphate deaminase 3)
- APOM (apolipoprotein M)
- ARCN1 (archain 1 coat protein complex I subunit delta)
- ARF4 (ARF GTPase 4)
- ATP1A1 (ATPase Na+/K+ transporting subunit alpha 1)
- ATP6V1B1 (ATPase H+ transporting V1 subunit B1)
- BAZ2B (bromodomain adjacent to zinc finger domain 2B)
- BST1 (bone marrow stromal cell antigen 1)
- CACNA2D2 (calcium voltage-gated channel auxiliary subunit alpha2delta 2)
- CASP8AP2 (caspase 8 associated protein 2)
- CENPF (centromere protein F)
- CHRNB2 (cholinergic receptor nicotinic beta 2 subunit)
- CHST12 (carbohydrate sulfotransferase 12)
- CIB2 (calcium and integrin binding family member 2)
- CLSTN2 (calsyntenin 2)
- CNNM4 (cyclin and CBS domain divalent metal cation transport mediator 4)
- COPZ1 (coat protein complex I subunit zeta 1)
- COX8A (cytochrome c oxidase subunit 8A)
- CRYBB2 (crystallin beta B2)
- CSE1L (chromosome segregation 1 like)
- CTR9 (CTR9 component of Paf1/RNA polymerase II complex)
- DARS1 (aspartyl-tRNA synthetase 1)
- DDX18 (DEAD-box helicase 18)
- DNASE1L2 (deoxyribonuclease 1 like 2)
- DR1 (down-regulator of transcription 1)
- EEF1A1 (eukaryotic translation elongation factor 1 alpha 1)
- EEF2 (eukaryotic translation elongation factor 2)
- EFHC1 (EF-hand domain containing 1)
- EIF3E (eukaryotic translation initiation factor 3 subunit E)
- ELP3 (elongator acetyltransferase complex subunit 3)
- FAM120A (family with sequence similarity 120 member A)
- FOXK2 (forkhead box K2)
- GABRA3 (gamma-aminobutyric acid type A receptor subunit alpha3)
- GATAD2A (GATA zinc finger domain containing 2A)
- GPR19 (G protein-coupled receptor 19)
- GPS1 (G protein pathway suppressor 1)
- HLA-DQA1 (major histocompatibility complex, class II, DQ alpha 1)
- HMGB1 (high mobility group box 1)
- KRT17 (keratin 17)
- KRT19 (keratin 19)
- LPAR4 (lysophosphatidic acid receptor 4)
- MBD1 (methyl-CpG binding domain protein 1)
- ME2 (malic enzyme 2)
- MED14 (mediator complex subunit 14)
- MED20 (mediator complex subunit 20)
- MLC1 (modulator of VRAC current 1)
- MNT (MAX network transcriptional repressor)
- MRGPRF (MAS related GPR family member F)
- MYO1A (myosin IA)
- MYOC (myocilin)
- NDUFAB1 (NADH:ubiquinone oxidoreductase subunit AB1)
- NUP205 (nucleoporin 205)
- NXF1 (nuclear RNA export factor 1)
- PAK2 (p21 (RAC1) activated kinase 2)
- PGRMC2 (progesterone receptor membrane component 2)
- PLCD3 (phospholipase C delta 3)
- POLE (DNA polymerase epsilon, catalytic subunit)
- PRDM4 (PR/SET domain 4)
- PRKN (parkin RBR E3 ubiquitin protein ligase)
- PSMA7 (proteasome 20S subunit alpha 7)
- PSMC4 (proteasome 26S subunit, ATPase 4)
- RAB10 (RAB10, member RAS oncogene family)
- RAB40B (RAB40B, member RAS oncogene family)
- RAC1 (Rac family small GTPase 1)
- RAPGEF1 (Rap guanine nucleotide exchange factor 1)
- RNASEH2A (ribonuclease H2 subunit A)
- RPA2 (replication protein A2)
- RPGR (retinitis pigmentosa GTPase regulator)
- RPL31 (ribosomal protein L31)
- RPL34 (ribosomal protein L34)
- RPS15 (ribosomal protein S15)
- RPS4X (ribosomal protein S4 X-linked)
- RUVBL1 (RuvB like AAA ATPase 1)
- SERPING1 (serpin family G member 1)
- SKA2 (spindle and kinetochore associated complex subunit 2)
- SLC30A8 (solute carrier family 30 member 8)
- SLC33A1 (solute carrier family 33 member 1)
- SMAD9 (SMAD family member 9)
- SMC2 (structural maintenance of chromosomes 2)
- SOS2 (SOS Ras/Rho guanine nucleotide exchange factor 2)
- TAF2 (TATA-box binding protein associated factor 2)
- TCOF1 (treacle ribosome biogenesis factor 1)
- TGIF1 (TGFB induced factor homeobox 1)
- TOP2A (DNA topoisomerase II alpha)
- TRIM41 (tripartite motif containing 41)
- TUSC2 (tumor suppressor 2, mitochondrial calcium regulator)
- UFC1 (ubiquitin-fold modifier conjugating enzyme 1)
- VARS1 (valyl-tRNA synthetase 1)
- VPS28 (VPS28 subunit of ESCRT-I)
- ZNF571 (zinc finger protein 571)
- ZNF658 (zinc finger protein 658)
- ZNF658B (zinc finger protein 658B (pseudogene))

Fitness decreased (77):
- AGFG1 (ArfGAP with FG repeats 1)
- ANKRD17 (ankyrin repeat domain 17)
- AP3D1 (adaptor related protein complex 3 subunit delta 1)
- ARHGEF1 (Rho guanine nucleotide exchange factor 1)
- ARPIN-AP3S2 (ARPIN-AP3S2 readthrough)
- ATN1 (atrophin 1)
- BARHL1 (BarH like homeobox 1)
- BATF (basic leucine zipper ATF-like transcription factor)
- BLOC1S5-TXNDC5 (BLOC1S5-TXNDC5 readthrough (NMD candidate))
- CBR1 (carbonyl reductase 1)
- CHD2 (chromodomain helicase DNA binding protein 2)
- CHFR (checkpoint with forkhead and ring finger domains)
- COG2 (component of oligomeric golgi complex 2)
- CSF3 (colony stimulating factor 3)
- DIAPH2 (diaphanous related formin 2)
- DNAJC16 (DnaJ heat shock protein family (Hsp40) member C16)
- EPHB1 (EPH receptor B1)
- FADS6 (fatty acid desaturase 6)
- FGF3 (fibroblast growth factor 3)
- GIMAP4 (GTPase, IMAP family member 4)
- GPR143 (G protein-coupled receptor 143)
- GSS (glutathione synthetase)
- HELLS (helicase, lymphoid specific)
- HK3 (hexokinase 3)
- HNF4G (hepatocyte nuclear factor 4 gamma)
- HSDL2 (hydroxysteroid dehydrogenase like 2)
- HTR1E (5-hydroxytryptamine receptor 1E)
- IFNL2 (interferon lambda 2)
- IFNL3 (interferon lambda 3)
- IL16 (interleukin 16)
- IMPACT (impact RWD domain protein)
- INSM1 (INSM transcriptional repressor 1)
- INSM2 (INSM transcriptional repressor 2)
- KHSRP (KH-type splicing regulatory protein)
- KIR3DX1 (killer cell immunoglobulin like receptor, three Ig domains X1 (pseudogene))
- KMT2C (lysine methyltransferase 2C)
- LSAMP (limbic system associated membrane protein)
- LYVE1 (lymphatic vessel endothelial hyaluronan receptor 1)
- MAPT (microtubule associated protein tau)
- MTREX (Mtr4 exosome RNA helicase)
- MYNN (myoneurin)
- OAZ1 (ornithine decarboxylase antizyme 1)
- OLFML2B (olfactomedin like 2B)
- PDCD1 (programmed cell death 1)
- PLXNA4 (plexin A4)
- POMC (proopiomelanocortin)
- RAB21 (RAB21, member RAS oncogene family)
- RAB35 (RAB35, member RAS oncogene family)
- RASL10B (RAS like family 10 member B)
- RASSF2 (Ras association domain family member 2)
- RNF138 (ring finger protein 138)
- RNF24 (ring finger protein 24)
- RPS6KL1 (ribosomal protein S6 kinase like 1)
- RYR2 (ryanodine receptor 2)
- SIRT5 (sirtuin 5)
- SLC12A1 (solute carrier family 12 member 1)
- SLC15A4 (solute carrier family 15 member 4)
- SLC23A1 (solute carrier family 23 member 1)
- SLC25A15 (solute carrier family 25 member 15)
- SPATS2L (spermatogenesis associated serine rich 2 like)
- SPR (sepiapterin reductase)
- SRPRB (SRP receptor subunit beta)
- SRSF2 (serine and arginine rich splicing factor 2)
- ST13P4 (ST13, Hsp70 interacting protein pseudogene 4)
- STRN4 (striatin 4)
- TCN2 (transcobalamin 2)
- TOMM40 (translocase of outer mitochondrial membrane 40)
- TPO (thyroid peroxidase)
- TPST2 (tyrosylprotein sulfotransferase 2)
- TRIM58 (tripartite motif containing 58)
- TRIM7 (tripartite motif containing 7)
- TRPM2 (transient receptor potential cation channel subfamily M member 2)
- TRPM3 (transient receptor potential cation channel subfamily M member 3)
- TXNDC5 (thioredoxin domain containing 5)
- USP34 (ubiquitin specific peptidase 34)
- UVRAG (UV radiation resistance associated)
- ZNF560 (zinc finger protein 560)
